Organism: Homo sapiens
Source: ChEA3, ARCHS4 co-expression library
Content: the 300 genes whose expression follows the factor's most closely across public RNA-seq samples

Co-expressed genes (300):
TRAF1, NFKB2, SLAMF1, CD40, IL2RG, STAT5A, RELB, SLAMF7, TNIP1, EHD1, TNIP3, CD53, PIM2, CD48, IL2RA, TAP1, TNFRSF1B, SOCS1, B2M, CYTIP, IFI35, RAC2, TNFAIP8, ISG20, CD2,
LPXN, EMP3, SH2D2A, BCL2A1, IL27, TRAC, MYO1G, PIM3, IL1RN, SQOR, PSMB10, TRBC2, PTPRCAP, CD274, CCR5, CYBA, GBP2, PSMB9, IGFLR1, BCL3, ADORA2A, HLA-A, MSC, ISG15, TNFRSF18,
SOCS3, NFKBIE, CD7, TNFRSF14, GMFG, LCP2, SAMSN1, TNFSF9, ARID5A, PSMB8, HCLS1, IL32, GPR132, RASSF5, CCL5, NIPAL4, HAPLN3, CD3D, ICAM1, MCOLN2, LCP1, CD80, FTH1P23, CD28, IL4I1,
PCED1B, GPR171, IL10RA, FNBP1, RHOG, LAT, TNFRSF4, IRF5, IL21R, MAP4K1, ACOD1, ZBTB32, KCNN4, GIMAP5, FTH1P10, LAPTM5, PSME1, CD27, APOL3, NINJ1, ITK, CD247, CD3E, IKZF1, HCST,
AMPD3, PSME2, LSP1, CST7, RASAL3, IRF9, HLA-E, BST2, IRF7, ARHGDIB, IL15RA, CCR7, IL2RB, ICOS, IRF4, LY96, TICAM1, RHOH, VAV1, CD70, GPR68, FOXP3, TNF, EBI3, LAG3,
LILRB2, CTLA4, CXCR5, SASH3, TRBC1, RNF19B, CORO1A, SH2D1A, BIRC3, EPSTI1, IRF2, CCL3, PTPN6, PTPN1, TYMP, ZC3H12D, GRAMD1A, TNFSF14, TIGIT, LILRB1, APOBEC3G, SLC43A3, JAK3, VAMP8, CASP1,
APOBEC3C, CLEC2D, PRDM1, DHX58, CD6, FXYD5, OAS2, CTSZ, SLC2A6, PIK3CD, PILRA, SEPTIN1, SIT1, RFTN1, NKG7, CXCR3, LGALS9, NECAP2, ACAP1, S100A4, UBE2L6, PFKFB3, DENND2D, LCK, GPSM3,
TYROBP, CD96, APOL2, BCL2, MFNG, ARPC4, CSK, LITAF, IL7R, CARD11, GIMAP6, TNFRSF8, SBNO2, P2RY10, HLA-B, IL16, HLX, TRADD, ARPC1B, IL4R, TRAF3, DUSP5, TIFA, GIMAP1-GIMAP5, CD5,
PTPN7, CD52, CASP4, CCL4, IL27RA, CYTH1, CD4, SRGN, PML, SLA, NFATC1, ABCD1P5, FERMT3, MX2, RHOF, TMSB4X, CDC42SE2, PPP1R18, SP140, GIMAP7, STK17B, OGFR, GBP1, HLA-H, GIMAP4,
LIMD2, CD8A, SP110, ZC3H12A, TRAF3IP3, OSTF1, PARP12, CISH, TRAT1, ZBED2, PPP1R16B, GNGT2, ARPC2, CRTC2, NMI, PIK3R5, LILRB4, CCR4, MAN2B1, CASP5, NFKBIA, PLEK, OAS1, ADA, FLVCR2,
RPS6KA1, TRIM22, CD37, IRF1, STAT1, CLEC2B, FOLR2, SLC15A3, DEF6, CD3G, PSD4, ABI3, ARHGAP30, GSDMD, PLAUR, FCMR, MOB3A, PHF11, ZAP70, CD8B, PTPRC, RCSD1, OAZ1, SOD2, PRKACG,
TBC1D10C, FAS, LILRB5, DPP7, APBB1IP, PSTPIP1, PIM1, ZNFX1, GBP4, MAT2B, PRR13, TRBV9, UBALD2, SPHK1, SIGLEC1, TNFRSF9, CD68, IFIH1, PFN1, PLEKHO1, PRF1, GMIP, KDM6B, STX11, S1PR4

Transcription factor: BATF (basic leucine zipper ATF-like transcription factor)
